Organism: Mus musculus
Source: Mouse Genome Informatics, Mammalian Phenotype annotations of single-gene genotypes

Genes whose perturbation gives this phenotype (2):
- Dsg3 (desmoglein 3): Dsg3<bal-Pas>/Dsg3<bal-Pas> PMID:9284099
- Dsp (desmoplakin): Dsp<rul>/Dsp<rul> PMID:25659760

Phenotype: oral mucosa blisters
localized pockets of fluid that form within or beneath the oral mucosa; may appear as pustules, vesicles, or bullae; color varies according to content of blister, which may include blood, serum, mucin, or suppuration
Identifier: MP:0030520
Parent terms: is a abnormal oral mucosa morphology
